Organism: Homo sapiens
Source: Comparative Toxicogenomics Database

Marker or mechanism genes (50):
- BCL2L1 (BCL2 like 1): PMID 11796754
- BSG (basigin (Ok blood group)): PMID 11796754
- CALB2 (calbindin 2): PMID 11796754
- CASP1 (caspase 1): PMID 11796754
- CD68 (CD68 molecule): PMID 11796754
- CD7 (CD7 molecule): PMID 11796754
- CLU (clusterin): PMID 11796754
- CNTF (ciliary neurotrophic factor): PMID 11951178
- CREBBP (CREB binding lysine acetyltransferase): PMID 11796754
- CST3 (cystatin C): PMID 11796754
- CTSD (cathepsin D): PMID 11796754
- DBX1 (developing brain homeobox 1): PMID 11796754
- DCTN1 (dynactin subunit 1): OMIM 105400
- FGF6 (fibroblast growth factor 6): PMID 11796754
- FMO1 (flavin containing dimethylaniline monoxygenase 1): PMID 17127561
- FOS (Fos proto-oncogene, AP-1 transcription factor subunit): PMID 11796754
- GABRA1 (gamma-aminobutyric acid type A receptor subunit alpha1): PMID 11796754
- GBX2 (gastrulation brain homeobox 2): PMID 11796754
- GDI1 (GDP dissociation inhibitor 1): PMID 11796754
- GFAP (glial fibrillary acidic protein): PMID 11796754
- GRIA3 (glutamate ionotropic receptor AMPA type subunit 3): PMID 15264227
- GSX2 (GS homeobox 2): PMID 11796754
- INA (internexin neuronal intermediate filament protein alpha): PMID 11796754
- JAK3 (Janus kinase 3): PMID 11796754
- JUND (JunD proto-oncogene, AP-1 transcription factor subunit): PMID 11796754
- KIF3C (kinesin family member 3C): PMID 11796754
- LAT (linker for activation of T cells): PMID 11796754
- LDLR (low density lipoprotein receptor): PMID 11796754
- NEFH (neurofilament heavy chain): OMIM 105400
- OTOG (otogelin): PMID 11796754
- PDGFA (platelet derived growth factor subunit A): PMID 11796754
- PENK (proenkephalin): PMID 11796754
- PON1 (paraoxonase 1): PMID 17204329
- PRPH (peripherin): OMIM 105400
- RXRA (retinoid X receptor alpha): PMID 11796754
- SELPLG (selectin P ligand): PMID 11796754
- SERPINA3M: PMID 11796754
- SERPINA3N: PMID 11796754
- SHC1 (SHC adaptor protein 1): PMID 11796754
- SIX2 (SIX homeobox 2): PMID 11796754
- SNAI1 (snail family transcriptional repressor 1): PMID 11796754
- SOD1 (superoxide dismutase 1): PMID 10764647, 11181815, 11346368, 11675877, 11796754
- TARDBP (TAR DNA binding protein): PMID 24477737
- TIAM1 (TIAM Rac1 associated GEF 1): PMID 11796754
- TLE3 (TLE family member 3, transcriptional corepressor): PMID 11796754
- TMSB4X (thymosin beta 4 X-linked): PMID 11796754
- TNF (tumor necrosis factor): PMID 11796754
- VIM (vimentin): PMID 11796754
- WNT7A (Wnt family member 7A): PMID 11796754
- XIAP (X-linked inhibitor of apoptosis): PMID 11796754

Therapeutic target genes (2):
- HSF1 (heat shock transcription factor 1): PMID 24256636
- MT1: PMID 24163136

Disease: Amyotrophic lateral sclerosis 1
Identifier: MESH:C531617
